OLIG2 (oligodendrocyte transcription factor 2)
Homo sapiens, ChEA3, ARCHS4 co-expression library

Content: the 300 genes whose expression follows the factor's most closely across public RNA-seq samples

Co-expressed genes (300):
SOX8, OLIG1, CSPG5, SCD5, PCDHGC3, BCAN, ZCCHC24, COL20A1, C1QL1, FAM181B, SMOC1, EPN2, PMP2, CADM4, MTSS2, TNR, GRIK3, SLC22A17, DCLK2, GFAP, WSCD1, KCNJ10, PLEKHB1, ADGRB1, SYT11,
GALNT13, GPRC5B, PTPRZ1, ZDHHC22, ETV1, MEGF11, BAALC, CTNND2, DSCAM, KCND2, NKAIN4, SCRG1, CLIP2, ADCYAP1R1, QKI, LHFPL3, DAAM2, SEZ6L, PLXNB3, APOD, GPM6B, NDRG2, TNK2, PCDH15, HIP1R,
NCAM1, FXYD6, FAM131B, ARNT2, PDGFRA, ATCAY, GABBR1, SDC3, SLAIN1, B3GAT1, THRA, SHC3, NRXN2, GPR37L1, MAPK8IP1, NLGN3, S100B, KCNIP3, NEU4, LRIG1, DDR1, HIP1, DNER, NLGN2, SEPTIN8,
PDZD2, ATP1B2, SOX2, FAM168A, CA10, RAB31, HTRA1, DSCAML1, OLFM2, CACNG7, CRYAB, GDF1, LRP4, ASTN1, ENHO, HAPLN2, TSC22D4, PHYHIPL, RTKN, TTYH2, ADGRL3, COLGALT2, APC2, ACAP3, NCAM2,
APBA2, PLPPR1, RGMA, NFIX, MARCKSL1, SIRT2, PAQR6, PHLPP1, ATP6V0E2, AGAP2, MT3, VSTM2B, LRRC4B, LINGO1, ASIC1, ASIC4, ABAT, MLC1, FGF1, CADM2, SOX6, HIPK2, IGSF21, CACNG4, ARHGEF4,
CLIP3, ITM2C, SPARCL1, PRR18, ATP1A2, MBP, SHISA7, OMG, BCHE, C1QL2, DLL3, METRN, TRIB2, BCAS1, ABCA2, GNAO1, CDH20, VIPR2, MOG, SLC6A1, CORO2B, PCDHGB2, GDI1, NACC2, MOBP,
KCNQ2, ADORA1, NKX2-2, TAFA5, ELFN2, SHD, DPP6, MAPT, PSD2, FAIM2, GPR17, FMNL2, ZNF853, LIMS2, KCNF1, SOX10, TSPAN11, GRID1, DENND5A, ADGRB2, CARNS1, CHADL, NRCAM, SHISA4, CNP,
NTRK3, CPNE2, RND2, SEPTIN4, AQP4, NCAN, ZNF488, CERS1, ADAM22, SPOCK1, KANK1, AGAP1, CCT7P2, CST3, TPPP, IL17D, FEZ1, PLP1, CNTN1, NAV1, LMTK1, ILDR2, TCF12, TMEM235, ADGRG1,
MTURN, LSAMP, KCNJ9, PLEKHH1, MTCL2, RHBDL3, EVI5L, COBL, PIANP, RAMP1, RAP2A, MMP16, APLP1, CSPG4, NTRK2, STMN3, SCAMP5, TRIM9, DTNA, GRIK4, LGI3, KHDRBS3, RASSF2, KCNIP1, TMEM132E,
FLRT1, IGSF9B, NFASC, GRIA4, NPAS3, TSPAN3, FYN, KCNA2, BRSK1, TMEM59L, CEND1, GRIK5, SHC2, EHD3, MARCHF9, KAZN, ASPNAT, SOX9, KIF1A, POU3F3, SLITRK3, NOVA1, AFAP1L2, APP, DNAJB2,
BRSK2, RUNDC3A, SV2A, SNX22, ST8SIA5, DLGAP1, SALL3, APBB1, GNG7, TMEM94, TMEM151A, PCDH17, RAPGEF4, RNF112, SRCIN1, KAT2B, TTBK1, EBF4, ZBTB47, PODXL2, EFS, MYT1, PCDHGC4, NDRG4, DGKG,
LRRN1, NTM, TSPAN7, SEMA5A, KIF1B, ERMN, SLC25A23, BRINP3, AIF1L, SYNJ1, RNF157, SLIT1, FAM219A, VCAN, RNF144A, SEPTIN3, PID1, DGCR2, UGT8, PDZD4, LRP1B, REEP2, GOLM1, CACNG5, TMOD2
